# hsa-miR-4789-5p

Organism: Homo sapiens
Source: Harmonizome dataset TargetScan Predicted Nonconserved microRNA Targets
Set type: microRNA
Association: target gene-microRNA associations predicted using nonconserved miRNA seed sequences
Measurement: association by computational motif search

Genes (502):
ARMC8, CENPQ, HSP90B1, GCOM1, C2CD5, HSPA14, NOTCH2, PXMP4, EIF1AY, YEATS2, DEPDC1B, ITPR2, GPR22, RAD50, PTPRC, ZSCAN4, RS1, PCGF6, ACTR6, SF3A1, ABCC2, TNFAIP8, LIX1L, CDC5L, POLR2M,
OPA3, CLDN15, GZF1, USP24, KIF2A, PROS1, TMEM196, KLF3, ZNF7, GTF3C3, SOCS5, RGL4, HAUS3, C1orf216, GPRIN3, PCTP, HIVEP1, PHLDB2, SLC25A31, CDC40, MIR646HG, PLN, PHB1, CD164, RADX,
FAM114A1, LPA, CAMKK2, SPOPL, NSMF, CNTNAP5, COLEC12, TFAP2C, CLTRN, DAZL, EFHC2, AFF2, PFAS, KLHL23, SYTL4, OGFOD1, CFAP68, TTC32, VENTX, PCNX4, MRPL22, STEAP3, PTPRE, TACR3, PHOSPHO2-KLHL23,
SPATA6L, STARD8, ZNF766, HSPA13, CMPK2, PGBD2, NEIL3, ZNF230, B3GALT1, MED18, CHMP4C, BMPR1A, WDR89, HECTD2, BMPER, CCSER1, LYPD5, SCARF1, TMEM70, CCN2, GPR137C, KANSL1L, FASTKD4, GPN3, ATP1B4,
TMOD2, SERPINB7, ZBTB7B, PWWP2A, LTBP1, YWHAQ, WASHC4, DYRK3, RCHY1, KPNA4, RFK, C9orf85, PIK3R1, ZNF254, AJAP1, MAGEF1, FBXO38, DIAPH2, SAMD13, FKRP, PPP1R14A, DENND1B, TRMT1L, BEND7, TM6SF1,
RAB21, RPL15, CKS2, LDHAL6A, EVI2B, RPEL1, DDTL, IRX3, TRIQK, CISD2, SIRT1, FGF4, ING1, MYO6, ANKRD18A, PAFAH1B2, EXOC8, C17orf75, WDTC1, TBL1XR1, SPTLC1, RB1CC1, NLRP8, BEX4, IFNE,
CLHC1, CEP76, ZNF280D, DHX32, ANO1, TMEM128, CCT4, TCEAL7, SEMA4F, NRDE2, ZFAND4, MYSM1, GCLC, RNF125, PITPNM1, INTS6L, USP53, MTX2, CDC50A, EBF1, KLHDC1, PUS10, DNAJC24, LRCH2, BSPRY,
PABIR3, SPCS2, OPN5, RNF19B, UBASH3B, P2RY2, SLC35E3, VAMP4, TSEN15, OLA1, OTUD6B, SLC38A4, MERTK, YEATS4, ASPH, ANGPTL2, USP9Y, PPP2CA, BMP10, RMND5A, PPM1D, MCAM, POU2F3, TMEM65, ATXN10,
TSEN34, SLC1A2, OAT, IDI1, NR1D2, ZNF529, RNF146, CDS1, EFCAB5, CAMKMT, TEX55, IFNGR1, ADCY7, TSPAN2, STON1, KL, CEP295, ZNF549, SPP1, GPR6, AGTR1, SUGT1, WDR17, ZFYVE1, PABIR2,
PNLIPRP3, NCOA7, PDS5B, ELOVL5, SLC44A1, DAAM1, PSMG1, RICTOR, CAPN7, NBN, CACNB2, PCDHB4, PTCHD3, HMGB2, IRX2, DCLRE1A, CENPN, SEH1L, EFR3B, SMAD9, MMD, SLC25A21, SLC35A1, ACADM, RAB23,
CCR9, COL24A1, PLS1, CACNA1I, ZNF558, RBM24, VEGFA, CGN, PRRG1, LAMP2, ARHGEF12, MKX, RAD17, PDE3A, LURAP1L, FAM91A1, SH3TC2, ZNF107, WEE1, THAP2, SAMTOR, DEPDC1, TADA1, BTBD7, TRAPPC13,
AMIGO2, MBTD1, GP5, ID3, PDGFD, LYN, WWP1, SEMA3C, RAB27A, CCNT2, SBSPON, TRPC1, SLC16A1, RCBTB2, MPC1, RGPD5, FBXO30, RASA1, SLC25A44, ALKAL1, WRN, FOXA1, ASCC3, NDNF, USP44,
MAGI3, ADGRF4, LDHA, CHM, ATAD2, RGPD6, SAXO6, GCC2, MBD2, ADSS1, IFITM2, TMEM229A, RSPH4A, GFI1, DYNLL2, HNRNPR, FGF2, SELENOT, ZNF17, SLC35A3, ITGB8, CCN3, CALCR, TMEM192, SSTR1,
SEMA3D, CEP85L, KDM3A, LILRA6, SUOX, TNFRSF19, SIK3, XRN2, SEPTIN14, PRR23C, HDX, LRBA, ADH1B, YY2, ZNF143, DORIP1, SYTL3, ARL2BP, CHD1, ALPK2, SNRPB2, OPRK1, PDE3B, ZNF829, HIPK3,
KIAA0513, SGCE, TRAPPC6B, PTGR3, C22orf39, JMJD1C, CSNK1G3, MSI2, OTULINL, ABCD2, ZNF460, LIN28B, NR2E1, ST8SIA4, PRR11, ANGEL1, BAZ2B, H2BC21, BRD8, VCAN, ZNF117, DYNC1I2, CLDN10, ELAC2, FLRT2,
ARCN1, SLC38A2, ZYG11B, KCNT2, ATAD1, RPS27L, GPM6A, NOX4, ELP1, DNAH12, DNAJC9, RASSF8, HABP4, LILRB2, UBE2H, SLC25A20, ROCK2, MRO, PAX9, BIRC6, PKD1, ABHD10, MYT1L, CNOT7, TCF24,
STBD1, PSME4, RGPD4, UFM1, ZNF248, PDK1, CLEC10A, NANOS1, FECH, BLOC1S4, TBX18, CD200R1, ZNF197, CWF19L1, CDC14A, C8orf88, SRGAP3, ZNF667, SREK1IP1, KCTD7, RGPD3, SPIN1, LINC02915, VMA21, PTP4A1,
ANKRD44, SGTB, ZFAND6, ATOH8, CASP8AP2, MACF1, PDCD6IP, RAF1, FAM177A1, MAGOH, AIP, ZBTB41, TUBGCP5, OTOR, ITGB2, SLC25A3, ATP7A, EEIG2, ANKRD49, PEX2, RGS4, TRIB1, RAPH1, SRSF10, SBF2,
C18orf63, FMNL2, PRKCQ, NDFIP2, ADAT2, UBR3, SAR1B, CACNB4, MRPL48, MRPL30, RGPD8, ADAM22, SNHG28, ZNF365, ZNF536, FUT9, RFTN1, INSC, FUS, IL17RA, CSMD1, ZFR, GPNMB, HMGB1, MAGEA1,
INTS7, MMAA, TANK, ID2, TMC7, SH3KBP1, WT1, STAM, FBXO9, SLC30A5, KIAA1217, TMEM267, PNN, MKRN3, CDH1, C12orf75, NEDD1, ZNF43, PPM1A, STRN, ABHD5, STX16, SCIN, POLR3E, PKIB,
C15orf61, OR2L13

Link: http://www.targetscan.org/cgi-bin/targetscan/vert_70/targetscan.cgi?mirg=hsa-miR-4789-5p
